Organism: Homo sapiens
Source: Harmonizome dataset GeneRIF Biological Term Annotations
Set type: biological term
Association: gene-biological term associations from literature-supported statements describing functions of genes
Measurement: association by literature curation

Genes (23):
- ACTN4 (actinin alpha 4)
- BAG6 (BAG cochaperone 6)
- CBX1 (chromobox 1)
- CBX5 (chromobox 5)
- CDKN1B (cyclin dependent kinase inhibitor 1B)
- FBXW10 (F-box and WD repeat domain containing 10)
- FOXF1 (forkhead box F1)
- GNRHR (gonadotropin releasing hormone receptor)
- GPSM2 (G protein signaling modulator 2)
- HIPK2 (homeodomain interacting protein kinase 2)
- LMNA (lamin A/C)
- NFE2 (nuclear factor, erythroid 2)
- NUMB (NUMB endocytic adaptor protein)
- PABPC1 (poly(A) binding protein cytoplasmic 1)
- PAK1 (p21 (RAC1) activated kinase 1)
- PAK2 (p21 (RAC1) activated kinase 2)
- PLK1 (polo like kinase 1)
- SCRIB (scribble planar cell polarity protein)
- SENP1 (SUMO specific peptidase 1)
- SENP2 (SUMO specific peptidase 2)
- SRSF3 (serine and arginine rich splicing factor 3)
- TARDBP (TAR DNA binding protein)
- WDR46 (WD repeat domain 46)

Gene set: mislocalized
